hypomagnesemia 7, renal, with or without dilated cardiomyopathy
Homo sapiens, GenCC gene-disease validity submissions

Identifier: MONDO:0859328

Genes (1):
- RRAGD (Ras related GTP binding D): moderate (autosomal dominant, Ambry Genetics); strong (autosomal dominant, Labcorp Genetics (formerly Invitae)) PMID:34607910
